GO term: Golgi to vacuole transport
Species: Gallus gallus
Database: Gene Ontology annotations
Description: The directed movement of substances from the Golgi to the vacuole.
Identifier: GO:0006896
Synonyms: Golgi to vacuole vesicle-mediated transport
Parent terms: is a post-Golgi vesicle-mediated transport; is a vacuolar transport
Child terms with annotated genes: Golgi to lysosome transport (12)
Aspect: biological process
Evidence codes: IBA biological aspect of ancestor; IEA electronic annotation

Genes annotated directly (2):
- AP3S1 (adaptor related protein complex 3 sigma 1 subunit): involved in, IEA
- AP3S2 (adaptor related protein complex 3 sigma 2 subunit): involved in, IEA

Genes annotated directly: involved in, IBA (7):
- AP2M1 (adaptor related protein complex 2 mu 1 subunit)
- VTI1B (vesicle transport through interaction with t-SNAREs 1B)
- AP3M1 (adaptor related protein complex 3 mu 1 subunit)
- VTI1A (vesicle transport through interaction with t-SNAREs 1A)
- AP1M1 (adaptor related protein complex 1 mu 1 subunit)
- AP3D1 (adaptor related protein complex 3 delta 1 subunit)
- AP3M2 (adaptor related protein complex 3 mu 2 subunit)

Further genes annotated to more specific terms (12):
AP4M1 CCDC91 ANKFY1 AP1G1 SORT1 IGF2R EHD3 RBSN LAMP1 LAPTM5 GAK M6PR
